Organism: Homo sapiens
Source: Enrichr library Rare Diseases AutoRIF Gene Lists
Set type: genes associated with a disease
Resource: https://amp.pharm.mssm.edu/geneshot/

Genes (101):
- AFP (alpha fetoprotein)
- ALB (albumin)
- ANG (angiogenin)
- APOBEC3B (apolipoprotein B mRNA editing enzyme catalytic subunit 3B)
- APOBEC3G (apolipoprotein B mRNA editing enzyme catalytic subunit 3G)
- ATM (ATM serine/threonine kinase)
- BCR (BCR activator of RhoGEF and GTPase)
- C2 (complement C2)
- C3 (complement C3)
- C5 (complement C5)
- CASP3 (caspase 3)
- CCL5 (C-C motif chemokine ligand 5)
- CCR5 (C-C motif chemokine receptor 5)
- CCR7 (C-C motif chemokine receptor 7)
- CD14 (CD14 molecule)
- CD19 (CD19 molecule)
- CD274 (CD274 molecule)
- CD28 (CD28 molecule)
- CD38 (CD38 molecule)
- CD4 (CD4 molecule)
- CD40 (CD40 molecule)
- CD69 (CD69 molecule)
- CD80 (CD80 molecule)
- CD86 (CD86 molecule)
- CDKN1A (cyclin dependent kinase inhibitor 1A)
- CHIA (chitinase acidic)
- CTLA4 (cytotoxic T-lymphocyte associated protein 4)
- CTNNB1 (catenin beta 1)
- CXCL10 (C-X-C motif chemokine ligand 10)
- CXCL9 (C-X-C motif chemokine ligand 9)
- DDB1 (damage specific DNA binding protein 1)
- DDC (dopa decarboxylase)
- DR1 (down-regulator of transcription 1)
- DROSHA (drosha ribonuclease III)
- EBP (EBP cholestenol delta-isomerase)
- EGF (epidermal growth factor)
- EGFR (epidermal growth factor receptor)
- F2 (coagulation factor II, thrombin)
- F3 (coagulation factor III, tissue factor)
- FAS (Fas cell surface death receptor)
- FOXP3 (forkhead box P3)
- GAL (galanin and GMAP prepropeptide)
- GAN (gigaxonin)
- HAVCR2 (hepatitis A virus cellular receptor 2)
- HCCS (holocytochrome c synthase)
- HLA-A (major histocompatibility complex, class I, A)
- HLA-B (major histocompatibility complex, class I, B)
- HLA-DPA1 (major histocompatibility complex, class II, DP alpha 1)
- HLA-DPB1 (major histocompatibility complex, class II, DP beta 1)
- HLA-DRB1 (major histocompatibility complex, class II, DR beta 1)
- HLA-G (major histocompatibility complex, class I, G)
- HNF4A (hepatocyte nuclear factor 4 alpha)
- HP (haptoglobin)
- HPD (4-hydroxyphenylpyruvate dioxygenase)
- IDE (insulin degrading enzyme)
- IL10 (interleukin 10)
- IL15 (interleukin 15)
- IL17C (interleukin 17C)
- IL18 (interleukin 18)
- IL2 (interleukin 2)
- IL21 (interleukin 21)
- IL6 (interleukin 6)
- IRF3 (interferon regulatory factor 3)
- KIT (KIT proto-oncogene, receptor tyrosine kinase)
- LIPA (lipase A, lysosomal acid type)
- MARCO (macrophage receptor with collagenous structure)
- MICA (MHC class I polypeptide-related sequence A)
- MTOR (mechanistic target of rapamycin kinase)
- MX1 (MX dynamin like GTPase 1)
- MYC (MYC proto-oncogene, bHLH transcription factor)
- MYD88 (MYD88 innate immune signal transduction adaptor)
- PCNA (proliferating cell nuclear antigen)
- PDCD1 (programmed cell death 1)
- POLE (DNA polymerase epsilon, catalytic subunit)
- PTGS2 (prostaglandin-endoperoxide synthase 2)
- PTH (parathyroid hormone)
- RAG2 (recombination activating 2)
- RELA (RELA proto-oncogene, NF-kB subunit)
- REN (renin)
- RHO (rhodopsin)
- RIGI (RNA sensor RIG-I)
- SLC10A1 (solute carrier family 10 member 1)
- SOCS3 (suppressor of cytokine signaling 3)
- SP1 (Sp1 transcription factor)
- SRC (SRC proto-oncogene, non-receptor tyrosine kinase)
- STAR (steroidogenic acute regulatory protein)
- STAT1 (signal transducer and activator of transcription 1)
- STAT2 (signal transducer and activator of transcription 2)
- STAT3 (signal transducer and activator of transcription 3)
- STAT4 (signal transducer and activator of transcription 4)
- TAT (tyrosine aminotransferase)
- TG (thyroglobulin)
- TGFB1 (transforming growth factor beta 1)
- TLR2 (toll like receptor 2)
- TLR3 (toll like receptor 3)
- TLR4 (toll like receptor 4)
- TLR7 (toll like receptor 7)
- TLR9 (toll like receptor 9)
- TNF (tumor necrosis factor)
- TP53 (tumor protein p53)
- VIP (vasoactive intestinal peptide)

Gene list: Hepadnavirus infection
